Organism: Bos taurus
Source: Gene Ontology annotations
Aspect: biological process
Evidence codes: ISS sequence or structural similarity

Genes annotated directly (2):
- HSPB1 (heat shock protein family B (small) member 1): involved in, ISS
- SESN2 (sestrin 2): involved in, ISS

Further genes annotated to more specific terms (53):
- HES1 (hes family bHLH transcription factor 1)
- VEGFA (vascular endothelial growth factor A)
- RAPGEF2 (Rap guanine nucleotide exchange factor 2)
- IL15 (interleukin 15)
- CLIP3 (CAP-Gly domain containing linker protein 3)
- CDK12 (cyclin dependent kinase 12)
- CIB1 (calcium and integrin binding 1)
- IL34 (interleukin 34)
- SMG8 (SMG8 nonsense mediated mRNA decay factor)
- PRR5L (proline rich 5 like)
- TRIB2 (tribbles pseudokinase 2)
- DNAJC3 (DnaJ heat shock protein family (Hsp40) member C3)
- FGF1 (fibroblast growth factor 1)
- PPIA (peptidylprolyl isomerase A)
- DMTN (dematin actin binding protein)
- AIDA (axin interactor, dorsalization associated)
- C3 (complement C3)
- DNAJA1 (DnaJ heat shock protein family (Hsp40) member A1)
- HMGA2 (high mobility group AT-hook 2)
- FGF2 (fibroblast growth factor 2)
- MRNIP (MRN complex interacting protein)
- FABP4 (fatty acid binding protein 4, adipocyte)
- INSM1 (INSM transcriptional repressor 1)
- FKBP1A (FKBP prolyl isomerase 1A)
- MT3 (metallothionein 3)
- RAC1 (Rac family small GTPase 1)
- RHOA (ras homolog family member A)
- RAP1A (RAP1A, member of RAS oncogene family)
- ZGPAT (zinc finger CCCH-type and G-patch domain containing)
- MAD2L2 (mitotic arrest deficient 2 like 2)
- STRADA (STE20 related adaptor alpha)
- SOCS5 (suppressor of cytokine signaling 5)
- ARL2BP (ADP ribosylation factor like GTPase 2 binding protein)
- PTGS2 (prostaglandin-endoperoxide synthase 2)
- ADCYAP1 (adenylate cyclase activating polypeptide 1)
- DDRGK1 (DDRGK domain containing 1)
- LEP (leptin)
- MYDGF (myeloid derived growth factor)
- ADIPOQ (adiponectin, C1Q and collagen domain containing)
- ETAA1 (ETAA1 activator of ATR kinase)
- MST1 (macrophage stimulating 1)
- STK38 (serine/threonine kinase 38)
- RACK1 (receptor for activated C kinase 1)
- ITGB1BP1 (integrin subunit beta 1 binding protein 1)
- GSKIP (GSK3B interacting protein)
- SOCS4 (suppressor of cytokine signaling 4)
- CREBL2 (cAMP responsive element binding protein like 2)
- ARRB1 (arrestin beta 1)
- RARRES2 (retinoic acid receptor responder 2)
- MAP3K7 (mitogen-activated protein kinase kinase kinase 7)
- CHP1 (calcineurin like EF-hand protein 1)
- NHERF1 (NHERF family PDZ scaffold protein 1)
- RAP2C (RAP2C, member of RAS oncogene family)

GO term: regulation of protein phosphorylation
Any process that modulates the frequency, rate or extent of addition of phosphate groups into an amino acid in a protein.
Identifier: GO:0001932
Synonyms: regulation of protein amino acid phosphorylation
Parent terms: is a regulation of protein modification process; is a regulation of phosphorylation
Regulates: regulates protein phosphorylation
Child terms with annotated genes: negative regulation of protein phosphorylation (18); positive regulation of protein phosphorylation (32); regulation of peptidyl-threonine phosphorylation (1); regulation of protein autophosphorylation (1); regulation of peptidyl-serine phosphorylation (3); regulation of protein kinase activity (31); regulation of peptidyl-tyrosine phosphorylation (8); regulation of I-kappaB phosphorylation (1)
